Organism: Mus musculus
Source: Enrichr library MGI Mammalian Phenotype Level 4 2024
Set type: genes associated with a phenotype
Resource: http://www.informatics.jax.org/

Genes (12):
- Afdn (afadin, adherens junction formation factor)
- Ctdnep1 (CTD nuclear envelope phosphatase 1)
- Dad1 (defender against cell death 1)
- Gata4 (GATA binding protein 4)
- Kat2a (K(lysine) acetyltransferase 2A)
- Pagr1a (PAXIP1 associated glutamate rich protein 1A)
- Rangap1 (RAN GTPase activating protein 1)
- Suz12 (SUZ12 polycomb repressive complex 2 subunit)
- Tfap2c (transcription factor AP-2, gamma)
- Trim28 (tripartite motif-containing 28)
- Tsix (X (inactive)-specific transcript, opposite strand)
- WASH2P

Set: Abnormal Extraembryonic Coelom Morphology MP:0011200
